Organism: Homo sapiens
Source: DisGeNET, all sources
Class: Anatomical Abnormality

Score 0.1 to 0.3 (12):
- FGFR3 (fibroblast growth factor receptor 3)
- GHR (growth hormone receptor)
- GLE1 (GLE1 RNA export mediator)
- IDUA (alpha-L-iduronidase)
- KMT2A (lysine methyltransferase 2A)
- PPP1CB (protein phosphatase 1 catalytic subunit beta)
- SHOC2 (SHOC2 leucine rich repeat scaffold protein)
- SMC1A (structural maintenance of chromosomes 1A)
- CUL7 (cullin 7)
- OBSL1 (obscurin like cytoskeletal adaptor 1)
- CCDC8 (coiled-coil domain containing 8 subunit of 3M complex)
- KLC4 (kinesin light chain 4)

Disease: Abnormality of the elbow
UMLS: C4021386
